Gene list: Liver Fibrosis
Species: Homo sapiens
Database: Enrichr library GeDiPNet 2023
Set type: genes associated with a disease
Resource: http://gedipnet.bicnirrh.res.in/

Genes (173):
CCN2 CYP1A2 FBN1 BBIP1 HDAC2 ALB SPP1 F3 MIR942 MIR503 RPGRIP1L GLIS3 BBS12 TGFBR1 WDR35 PTEN ARNT LUM F2 TALDO1 FGF7 MKS1 PTRH2 HGF FGF2
TAGLN2 REN MKKS BBS5 NFE2L2 MIR302C BBS10 TGFB1 MST1 COL1A1 POLG IGFBP1 VTN SLC17A2 MIR215 ARL6 CYP2R1 PLOD2 NPHP3 DCDC2 CD14 AGL TCF4 SMAD3 SLC25A13
RGN FLT1 WDPCP SERPING1 IL12RB1 CYP27A1 F5 MET SLC22A8 TNFSF15 AGT PMM2 VIM CD9 POU2AF1 C1QB DHCR7 COMMD1 A2M CC2D2A TRIM32 PEMT SERPINA1 IL12A LIPA
ALAD CP STAT1 MIR764 HSD11B2 LOXL1 SERPINA6 F2R CNR1 ACTA2 IFNA1 LGALS3BP LAMC2 IGFBP2 GPR35 SCYL1 FGFR2 PLAU CCDC28B AHR CNR2 DNASE2 IFT27 SKIC3 IFT122
MIR30B PCOLCE COL3A1 NPC1 PHKA2 TNFRSF1B TTC8 LOX PHKG2 CFAP418 MMEL1 BBS2 CHRM3 TNPO3 ATP7B IFT140 TMEM67 PLIN1 CCL2 COL5A2 BBS9 IRF5 UNC93B1 ASL VEGFA
BAMBI MIR29C IL6 GC SPIB FADD LZTFL1 BBS4 GPD1 LGALS1 MIR885 SLC30A10 CYBA KRT18 NHP2 SLC13A4 NPHP1 OFD1 NOP10 BBS7 SERPINH1 INPP5E MIR30C2 JUND NPPA
INSR IFT172 KRT8 CTNNB1 MPI AP1S1 TRPM7 ADRA1A MIR376C SDCCAG8 BBS1 NEK8 ABCB4 CEP290 MMP2 THBS1 ANKS6 ABCD3 SKIC2 SPARC PEX1 ARRB1 COL1A2
